microRNA set: ascorbate homeostasis (GO:0140576)
Species: Homo sapiens
Database: miEAA, GO Annotations indirect mature

microRNAs (76):
- hsa-miR-301a-3p
- hsa-miR-124-3p
- hsa-miR-1247-5p
- hsa-miR-3117-5p
- hsa-miR-4722-5p
- hsa-miR-1199-5p
- hsa-miR-6739-5p
- hsa-miR-4303
- hsa-miR-21-5p
- hsa-miR-637
- hsa-miR-1827
- hsa-miR-3120-3p
- hsa-miR-7153-5p
- hsa-miR-3153
- hsa-miR-4740-5p
- hsa-miR-6866-5p
- hsa-miR-3125
- hsa-miR-373-5p
- hsa-miR-7155-5p
- hsa-miR-1231
- hsa-miR-6733-5p
- hsa-miR-548f-5p
- hsa-miR-6890-3p
- hsa-miR-4667-5p
- hsa-miR-425-5p
- hsa-miR-371b-5p
- hsa-miR-8052
- hsa-miR-4652-5p
- hsa-miR-8089
- hsa-miR-20a-5p
- hsa-miR-146b-5p
- hsa-miR-4668-5p
- hsa-miR-3191-3p
- hsa-miR-26b-5p
- hsa-miR-4251
- hsa-miR-106b-5p
- hsa-miR-616-5p
- hsa-miR-6859-5p
- hsa-miR-544b
- hsa-miR-6871-5p
- hsa-miR-548x-5p
- hsa-miR-146a-5p
- hsa-miR-4698
- hsa-miR-93-5p
- hsa-miR-335-5p
- hsa-miR-138-1-3p
- hsa-miR-6751-3p
- hsa-miR-610
- hsa-miR-5583-3p
- hsa-miR-556-5p
- hsa-miR-548aj-5p
- hsa-miR-6810-5p
- hsa-miR-17-5p
- hsa-miR-548p
- hsa-miR-186-3p
- hsa-miR-6893-5p
- hsa-miR-20b-5p
- hsa-miR-4517
- hsa-miR-4649-3p
- hsa-miR-548g-5p
- hsa-miR-3916
- hsa-miR-3200-5p
- hsa-miR-4700-5p
- hsa-miR-3144-5p
- hsa-miR-940
- hsa-miR-4768-3p
- hsa-miR-589-5p
- hsa-miR-877-5p
- hsa-miR-18a-3p
- hsa-miR-6808-5p
- hsa-miR-92a-3p
- hsa-miR-3199
- hsa-miR-519d-3p
- hsa-miR-8063
- hsa-miR-545-3p
- hsa-miR-6729-3p
